Organism: Mus musculus
Source: MSigDB 2026.2.Mm, GO biological process

Members (150):
Abcg2, Abcg3, Adcy6, Adgrf4, Adgrf5, Adipoq, Adm, Adm2, Adora1, Adora2a, Adrb1, Adrb2, Agt, Agtr1a, Agtr2, Akap11, Akr1b1, Amn, Ang2, Aqp1, Aqp2, Aqp3, Aqp4, Aqp6, Aqp7,
Atp6v0a4, Atp6v1b1, Avp, Avpr2, Bcl2, Bcr, Bmp4, Btc, Cacna1c, Cd2ap, Cd34, Chrna3, Chrna7, Chrnb2, Chrnb4, Clcn5, Clcnkb, Cldn13, Cldn16, Cldn19, Cldn4, Cln3, Comt, Corin, Coro2b,
Ctns, Cul3, Cyba, Cyp2j5, Dab2, Drd2, Edn1, Ednra, Ednrb, Emp2, F2r, F2rl1, Fabp1, Gas6, Gja1, Gja5, Gnai2, Gnas, Gsn, Guca2b, Has2, Hnf1a, Hyal2, Inpp5k, Itga3,
Jchain, Kcnj1, Kcnma1, Kcnn4, Kcnq1, Kirrel1, Klhl3, Lgmn, Maged2, Mcam, Mllt6, Myo1e, Nfat5, Nherf1, Nppb, Npr3, Nr3c2, Oit3, Oprl1, Or51e2, Oxsr1, Oxt, Pde1c, Pdgfb, Piezo2,
Pkn1, Ppp3ca, Prkaca, Prkca, Prkrip1, Psap, Ptger1, Ptger2, Ptger3, Ptger4, Pth, Pth1r, Ptpro, Ren1, Rhpn1, Rhpn2, Rrm2b, Scn11a, Scnn1b, Sctr, Slc12a1, Slc12a3, Slc15a2, Slc22a6, Slc25a23,
Slc4a1, Slc4a5, Slc5a1, Slc5a2, Slc5a4a, Slc5a4b, Slc6a18, Spx, Stc1, Stk39, Sucnr1, Sulf1, Sulf2, Tacr1, Tbc1d8b, Tmem63c, Trpv1, Trpv5, Umod, Uts2, Uts2r, Wfs1, Wnk3, Wnk4, Xpnpep3

Gene set: GOBP_RENAL_SYSTEM_PROCESS
renal system process
Exact source: GO:0003014
